USF2
Homo sapiens, Enrichr library Transcription Factor PPIs

Set type: proteins that physically interact with the named protein or belong to its complex

Genes (25):
BIRC5, BRCA1, EP300, FOS, FUS, HSPA4L, IGHG2, MAF, MYLK, NFYA, NPM1, PPARGC1A, PPRC1, PTP4A2, RELA, RPL3, S100A8, S100A9, SERPINB3, SERPINB4, SPRR1B, TFAP4, TRPV5, UBC, USF1
